Gene set: Early Microglia E1 2 Matcovitch-Natan Et Al. 2016
Species: Homo sapiens
Database: Enrichr library MAGNET 2023
Set type: genes differentially expressed in disease samples or models against controls
Resource: https://magnet-winterlab.herokuapp.com/

Genes (729):
ABRACL ACAA2 ACADL ACAT1 ACP1 ACTR2 ADA ADD3 ADH5 ADK ADSL AGBL5 AGPS AHSA1 AK6 ALDH9A1 ANAPC1 ANAPC11 ANAPC16 ANP32E AP1S1 AP3S1 AP4S1 APAF1 APRT
ARCN1 ARF1 ARHGDIB ARID3A ARL2BP ARMC6 ARPC5 ARPC5L AS3MT ASF1A ASF1B ASNS ATP5F1D ATP5F1E ATP5IF1 ATP5MC1 ATP5MC3 ATXN7L1 AVEN BABAM1 BANF1 BATF BCAS2 BCCIP BET1
BIRC5 BNIP3 BOLA3 BPHL BTF3 BUB3 BUD31 BZW1 BZW2 C1QBP CACYBP CALM1 CAPG CAPZA2 CAV2 CBFB CCDC124 CCDC38 CCL24 CCND2 CCNH CCT2 CCT4 CCT6A CCZ1
CDC123 CDC37 CDC6 CDK4 CDV3 CENPH CENPU CETN3 CFDP1 CHCHD1 CHCHD2 CHCHD3 CHCHD4 CHMP2B CHRAC1 CIB1 CINP CISD1 CKAP4 CKS1B CKS2 CLINT1 CLNS1A CLP1 CMAHP
CMC2 CMPK1 CNBP CNIH1 CNN2 CNN3 COA3 COA4 COA6 COMMD1 COMMD2 COMMD3 COMMD4 COMMD6 COMMD7 COPB2 COPS6 COPZ1 COQ7 CORO2A COX19 COX5A COX5B COX6A1 COX6B1
COX7A2 COX7B COX7C COX8A COXFA4 CPOX CPSF2 CRIPT CSNK1A1 CSNK2B CSRP1 CSRP2 CWC15 CYB5B CYB5R4 CYC1 CYCS CYTIP DARS1 DBI DCK DCPS DCTD DCTN3 DCTN6
DCUN1D5 DDX19A DDX21 DENR DERA DHFR DHX32 DLD DNAJA2 DNAJC15 DNAJC19 DNAJC24 DNAJC8 DNPH1 DPH3 DPY30 DR1 DTD1 DTYMK DUSP23 DUT DYNLL1 ECE2 ECH1 ECT2
EED EEF1B2 EEF1E1 EGFL7 EID1 EIF1AX EIF1B EIF2B1 EIF2B2 EIF2S1 EIF3L EIF4A1 EIF4E EIF4EBP2 EIF4H EIF5A EIF6 ELOF1 EMB EMC6 EMD EME1 EMG1 EMILIN2 ENO1
ERH ERI1 ESD ETF1 ETFA ETHE1 EXOC6 EXOSC1 EXOSC3 FAIM FAM107B FAM162A FANCL FAU FIG4 FKBP1A FKBP1B FKBP3 FTH1 FXR1 FXYD5 GALK2 GAR1 GATAD1 GCSH
GEMIN6 GGA2 GGH GHITM GINS1 GINS2 GINS4 GLIPR2 GLRX3 GLRX5 GMDS GMNN GNAI3 GNG5 GOLT1B GPATCH4 GPX1 GRPEL1 GSN GSTO1 GTF2A2 GTF2H1 GTF2H5 GUK1 H3-3A
HARS1 HAUS8 HDAC1 HINT1 HMGB2 HMGB3 HMGN5 HNRNPA2B1 HNRNPAB HNRNPC HNRNPF HNRNPK HP HSP90B1 HSPA9 HSPD1 HSPE1 ID3 IDH3A IGF2BP1 ILF2 IMP3 IMP4 IMPA1 ISCA2
ISOC1 ISY1 ITGA4 ITGB1BP1 ITPA KGD4 KIF5B KLHL6 KTI12 LAGE3 LBR LCP1 LDHA LIMD1 LIN28B LLPH LRR1 LRRC59 LRRFIP1 LSM1 LSM2 LSM3 LSM4 LUC7L3 LXN
LYAR LYPLA1 MAD2L1 MANF MAP2K3 MAP3K12 MAPRE2 MBD2 MCM10 MCM4 MCM6 MDH1 MDH2 ME2 MED11 MED28 MED30 MED8 METTL16 METTL6 METTL9 MFSD1 MGAT2 MIF MILR1
MIS18A MMD MORF4L2 MPC2 MPLKIP MRPL11 MRPL12 MRPL13 MRPL16 MRPL17 MRPL18 MRPL19 MRPL20 MRPL28 MRPL3 MRPL32 MRPL34 MRPL36 MRPL4 MRPL40 MRPL42 MRPL43 MRPL44 MRPL45 MRPL48
MRPL49 MRPL51 MRPL53 MRPL54 MRPL9 MRPS12 MRPS14 MRPS17 MRPS24 MRPS27 MRPS6 MRPS7 MSL3 MSRA MTAP MTFR1 MTHFD1L MTHFD2 MTPN MTX2 MYCBP MYL12A MYL12B MYL6 NAA10
NAA38 NAA50 NACA NANS NAP1L1 NASP NCBP2 NDN NDUFA1 NDUFA10 NDUFA2 NDUFA7 NDUFB5 NDUFB6 NDUFB8 NDUFC1 NDUFC2 NDUFS6 NEDD4 NEDD8 NHP2 NIFK NIPSNAP3B NKIRAS1 NME1
NME2 NME6 NOL12 NOLC1 NOP16 NOP58 NPM3 NSF NSMCE2 NT5C NUCKS1 NUCLEOLIN NUDCD2 NUDT2 NUDT21 NUDT5 NXT1 OAT ODC1 OIP5 OLA1 ORC6 OSTC P4HB PABPC4
PARK7 PBDC1 PCBD2 PCBP2 PCBP4 PDCD6 PDE6D PDF PDIA6 PEBP1 PFKP PGAM1 PGAP1 PGK1 PHB2 PHF5A PIN1 PITPNB PITRM1 PLAC8 PMVK PNO1 POLA1 POLD3 POLE4
POLR1D POLR2C POLR2D POLR2H POLR2J POLR2L POLR3H POLR3K POMP POP4 POP5 PPA1 PPDPF PPIA PPIC PPIE PPIF PPIL1 PPP1CA PPP1CB PPP1CC PRADC1 PRDX2 PRDX6 PRELID1
PRIM2 PRKCI PRPF31 PRPF38A PRPF39 PRPS2 PRR5 PRTN3 PSMA2 PSMA5 PSMA7 PSMB4 PSMD5 PSMD7 PSMG3 PSMG4 PSPH PTGES3 PTGES3L PTGR1 PTPN18 PTPN7 PTPRC PWP1 PXDC1
PYCR3 PYURF QDPR RAB32 RAD23B RAD51 RAD9A RAN RANBP1 RBBP7 RBM17 RBM19 RBM7 RBM8A RBMS1 RBMXL1 RBX1 RCN3 RFC5 RHEB RIPK3 RNASEH2C RNF115 RNF4 RNF7
RNFT1 RP9 RPA3 RPE RPF1 RPL10 RPL10A RPL11 RPL13 RPL13A RPL14 RPL15 RPL18 RPL23 RPL26 RPL27A RPL29 RPL3 RPL31 RPL32 RPL36AL RPL37 RPL37A RPL6 RPL7L1
RPL8 RPLP0 RPP25L RPS10 RPS19BP1 RPS2 RPS23 RPS27L RPS3 RPS5 RPS6 RPS8 RPS9 RPSA RRM1 RRP15 RSL1D1 RSU1 RWDD1 SAP30 SDF2L1 SDHA SDHAF2 SDHD SEC22B
SEC61B SEH1L SERBP1 SERPINB8 SERPINH1 SET SF3A3 SF3B5 SFPQ SFR1 SHMT1 SIKE1 SIN3B SKA2 SKA3 SKIC8 SLA2 SLBP SLC16A1 SLC25A3 SLC25A4 SLC25A5 SLC2A3 SLC40A1 SMCO4
SMU1 SNRPA SNRPA1 SNRPB SNRPC SNRPD1 SNRPD3 SNRPE SNRPG SNX1 SNX24 SOD2 SPCS2 SPCS3 SPR SPTBN1 SPTSSA SRA1 SRI SRM SRP9 SRSF3 SSNA1 SSR2 SSU72
ST13 ST8SIA4 STARD4 STOML2 STRAP SUB1 SUCLA2 SUCLG1 SUMO1 SUMO2 SWI5 SYCE2 SYNCRIP TAF11 TAF12 TAGLN2 TCEAL8 TCOF1 TEN1 TFG TFRC THYN1 TIMCC TIMM10 TIMM10B
TIMM13 TIMM17A TIMM17B TIMM22 TIMM23 TIMM8B TIMM9 TIPIN TMA7 TMEM107 TMEM14C TMEM165 TMEM242 TMEM70 TMEM88 TMOD3 TMSB10 TMSB4X TNFAIP8 TOMM20 TOMM22 TOMM5 TOMM6 TOMM7 TPD52
TPD52L2 TPI1 TPM2 TPM4 TPT1 TRA2B TRAPPC6A TRIP13 TSEN15 TSTD3P TUFM TXN2 TXNDC5 TXNL1 TXNRD1 U2AF1 UBA52 UBE2C UBE2D3 UBE2E1 UBE2F UBE2G1 UBE2L3 UBFD1 UCHL5
UCK2 UFC1 UFM1 UGDH UMPS UNC119 UQCR11 UQCRFS1 UQCRH UQCRQ VDAC1 VDAC2 VMP1 VPS26B VTI1B WBP11 WDR55 WDR89 YAF2 YBX1 YBX3 YDJC YWHAQ YY1 ZCCHC3
ZDHHC21 ZMYND19 ZMYND8 ZWINT
